Fibrosing alveolitis
Homo sapiens, Enrichr library Rare Diseases GeneRIF ARCHS4 Predictions

Set type: genes associated with a disease
Resource: https://www.ncbi.nlm.nih.gov/gene/about-generif

Genes (200):
MAPKAPK2, ARHGEF2, ATP13A3, RELB, GRINA, LAMC1, BCL3, ZDHHC5, ACTN1, ADM, DRAM1, PFKFB3, TGOLN2, COL16A1, MYH9, RCN3, ABCC1, CDC50A, CKAP4, IER3, PPARD, RNF19B, IFNGR2, MRC2, ITGB1,
COL6A1, TGFBI, CNOT12, ADAM9, TNIP1, ANO6, NFE2L1, ACTN4, TRAM2, TRIP10, TOM1, ANXA5, HEG1, DSE, MMP19, SOCS3, ZYX, PARVA, CAVIN1, METRNL, GNG12, GNAI2, CAPN2, SRC, PTGS2,
NAGLU, FOSL2, LAMB1, GRN, S100A11, LGALS1, SLC39A13, LASP1, THBS1, CAST, PLXND1, MVP, RAB11FIP5, H6PD, RRBP1, NEK7, INF2, ZC3H12A, KIRREL1, CHPF2, EHD1, MGAT1, ENG, SLC39A7, TPM4,
CRIM1, SH3PXD2A, CD81, PLOD1, SNX33, MYO1C, ICAM1, TLN1, NDST1, FURIN, ARHGAP31, SDC4, RRAS, TNS3, RAB35, PDCD1LG2, PXDC1, PLAUR, EXT1, BMP1, NOTCH2, FLNA, FLII, SDF4, MYO9B,
LRP10, EMP1, SQOR, TRIM25, MMP2, MXRA8, OGFR, ISY1-RAB43, PNPLA6, EHD2, IGFBP4, HDLBP, NUCB1, ECE1, SNX9, TIMP2, ADGRA2, COL6A2, NFKB2, GAS6, TICAM1, SPSB1, EMILIN1, APLP2, FRMD6,
CTSZ, FAM20C, EFEMP2, TSPAN4, RIPK1, CD44, AMPD3, TFE3, SPHK1, DENND5A, SLC12A4, COL12A1, PTX3, FBN1, CLCF1, ITGB5, CLIC4, SQSTM1, VASN, ANXA11, WDR1, CD151, FN1, PVR, MICAL2,
SIRPA, LTBP2, PLXNB2, SHC1, CDC42BPB, UBE2Z, SBNO2, GAA, EVC, LAMP1, COL5A1, PALM2AKAP2, TMEM127, IL13RA1, RAB5C, MYOF, PICALM, SGMS2, EPAS1, TMBIM1, MMP14, TGFBR2, ARHGEF11, NIBAN2, FNDC3B,
TNFAIP2, B4GALT5, CAPNS1, CHMP4B, TNFRSF1A, LMNA, EHD4, CD248, IGF2R, GNS, LRP1, PXN, POFUT2, SEC61A1, EHBP1L1, IRAK2, TBC1D2B, DDR2, CEBPB, PDGFRB, HELZ2, OSMR, LAMB2, PLEKHM2, TMEM63B
